Inhibitory receptor SHPS-1 (SIRPA)
Therapeutic Target Database, clinical trial target

Gene: SIRPA
Synonyms: SHP substrate 1; SHPS-1; Brain Ig-like molecule with tyrosine-based activation motifs; Bit; CD172 antigen-like family member A; Macrophage fusion receptor; MyD-1 antigen; Signal-regulatory protein alpha-1; Sirp-alpha-1; Signal-regulatory protein alpha-2; Sirp-alpha-2; Signal-regulatory protein alpha-3; Sirp-alpha-3; p84; DE   AltName: CD_antigen=CD172a
Function: Immunoglobulin-like cell surface receptor for CD47. Acts as docking protein and induces translocation of PTPN6, PTPN11 and other binding partners from the cytosol to the plasma membrane. Supports adhesion of cerebellar neurons, neurite outgrowth and glial cell attachment. May play a key role in intracellular signaling during synaptogenesis and in synaptic function (By similarity). Involved in the negative regulation of receptor tyrosine kinase-coupled cellular responses induced by cell adhesion, growth factors or insulin. Mediates negative regulation of phagocytosis, mast cell activation and dendritic cell activation. CD47 binding prevents maturation of immature dendritic cells and inhibits cytokine production by mature dendritic cells.

Drugs by highest clinical status
Phase 1: FSI-189; CC-95251; BI 765063
